ZSCAN26 (zinc finger and SCAN domain containing 26)
Homo sapiens, ChIP-Atlas target genes

Method: ChIP-seq peaks within 1 kb of the transcription start site, averaged over public experiments; at most 1,000 genes are listed

Genes ranked by mean peak score (332):
CASC3, CITED1, STAT6, RUVBL1, TEX19, LYPD1, WASF2, CYP4F11, BTN3A2, SPDYE14, SPDYE10, CBX1, MXD3, TMED1, TSHZ2, POLR2J3, ARFGEF2, SOX8, LMF1, COL6A1, RAB1A, ZNF850, SPACA6, LRFN3, NUF2,
FLYWCH2, FOXS1, SPRING1, RNFT2, ARSA, SPSB1, ZNF566, STX10, IER2, ARHGAP24, ADGRG1, ZNF260, OBSL1, INHA, RAB7B, RSPH4A, NRSN2, GPR137, SRSF7, NDUFS7, ZNF233, GOSR1, STX16, NDUFS3, KBTBD4,
BCL9, SENP8, MYO9A, MDGA1, ZNF583, WSCD1, ZNF571, ZNF540, ZNF358, ZNF527, G0S2, PRRT4, SMAP2, MC5R, ZNF529, ZMPSTE24, NOP16, HIGD2A, ZNF829, ZNF568, UBE2QL1, CCDC187, RABGAP1L, ASGR2, RASD2,
ZNF565, ZNF146, ECE1, ZNF383, SF3A3, CASP7, DLGAP3, SMG8, ATXN7L2, PTPRU, CD300A, ZNF773, LINGO1, COX7C, PLPPR2, NME1-NME2, NME1, GBA1, SELL, GDF5, ERRFI1, AURKAIP1, LRP6, ITGB3BP, EFCAB7,
TMEM98, ADAMTS10, FOXK1, SNRPB, TBXA2R, CATSPERG, SUPT7L, SLC4A1AP, LRFN1, CFAP298-TCP10L, CFAP298, ZNF573, SETD1A, OCA2, TMEM114, USP17L5, USP17L30, USP17L29, USP17L28, USP17L27, USP17L26, USP17L25, USP17L24, ZCCHC24, ACTN2,
YJU2, SLC2A12, BAG6, TRAFD1, PCSK1N, SSBP1, KAT6B, CAMK2N1, TTC36, TMEM25, PPARGC1A, NUFIP2, NDUFA2, IK, ZNF471, IGDCC4, SYT14, ZNF790, ZNF428, NECTIN2, CALY, NTNG2, RBFOX2, FAM234A, ERAP1,
HEXIM1, ARID5B, PCID2, EIF2D, CUL4A, GTPBP3, ANO8, PAK4, DPY19L4, DCP1B, ARHGAP28, STX18, SEMA6D, RPLP1, C1orf21, DYRK1B, GTF2H2C_2, GTF2H2C, NPEPPS, MYCBP2, DSTYK, DNAH2, CABIN1, KCTD9, DCP1A,
CDCA2, WDR36, WASHC2A, TMCC2, SOAT1, EPHB1, ADAR, GAGE2C, GAGE2B, GAGE2A, NBPF12, ZNF585B, ZNF302, DYNLT2B, SPRYD7, SAR1B, DHRS4, REXO4, GTF2H2, VWA7, RASGRF2, CHRNA7, TEFM, CNOT6, ALKBH3,
SP8, ZNF224, ZBTB45, KISS1, DRG2, CBR1, UBE3B, TRDMT1, PAXBP1, CNTROB, TOMM22, COQ8B, SLC24A1, NOD2, INTS14, CHID1, CCAR2, RBBP5, MRPL21, KDM3A, IGHMBP2, FBXO27, ZNF345, YBX3, IDS,
ANP32E, ZNF420, MATR3, FBXW4, RUNDC3B, IRX3, H3-3A, TXLNB, THOC3, ZNF793, KMT2B, CADM4, ODAD2, ZSCAN32, ZNF174, TMEM242, CHRFAM7A, BTN2A2, WASHC2C, ANKRD36C, SNRNP35, ZBTB8B, RPS7, RPS4X, POR,
NLE1, KLHL20, ASNS, MAP3K10, CA11, ZNF71, CSRNP2, CIMIP5, TSEN15, LSR, GIPR, FRA10AC1, FGF13, ZNF624, AJUBA, ZFP30, MTF2, INTS2, ELAVL2, EFHC1, RNF220, PHLDB3, FEM1B, ZNF382, MRPS31,
SLC35E2B, SAMD4B, PAF1, AUNIP, UBR2, TNFRSF8, SKA3, MRPL57, TMEM259, SSH2, HDDC2, EFCAB5, C2CD2, SPTSSA, SNAP47, MTMR12, JMJD4, IGSF21, GTF3C5, TNPO3, SIRT4, RBSN, MAN2C1, LMTK3, ZNF461,
RPL38, HLCS, CEP192, TGM2, SLC6A6, MTIF2, ESPNL, ZSCAN22, MOB3A, IZUMO4, DPF1, C10orf143, PLK5, PLD6, CDIP1, FAM185A, CIC, CACTIN, C5orf15, SIRT5, NFIX, ANKRD36B, NOL7, ASPHD1, PRLH,
HAGH, FAHD1, CPPED1, PELP1, RPL37, ZNF567, TIMM22
